PFOCR Pathway Figure Associations 2024
Organism: Homo sapiens
Source: Harmonizome
Sets of genes/proteins extracted from pathway figures in research publications using optical character recognition, updated for 2024

## PMC10874285__F2
Interplay between HCV-induced autophagy and host innate immune response (Pathway Figure Optical Character Recognition, )
Genes: CGAS, IRF3, TBK1, TRAF6

## PMC10869479__F3
P2X7-mediated signaling pathway (Pathway Figure Optical Character Recognition, )
Genes: APP, IL1B, NLRP3, RAC1

## PMC2684550__F2
In MSTN-null mice, regulators of the PI3K pathway and cell survival/apoptosis likely contribute to muscle hypertrophy (Pathway Figure Optical Character Recognition, )
Genes: BIRC5, DAD1, PINK1, PTEN

## PMC2567351__F2
MAPK Signaling Pathway (Pathway Figure Optical Character Recognition, )
Genes: DAO, LAT, MAX, MPI

## PMC1389768__F1
The Challenge of Characterizing Operations in the Mechanisms Underlying Behavior (Pathway Figure Optical Character Recognition, )
Genes: C2, C5, C6

## PMC10299676__F1
Mechanisms for activation of the JAK-STAT signaling pathway (Pathway Figure Optical Character Recognition, )
Genes: JAK1, JAK2, JAK3, TYK2

## PMC2583327__F10
Transcriptional and Translational Regulation of Transforming Growth FactorB Production in Response to Apoptotic Cells (Pathway Figure Optical Character Recognition, )
Genes: EIF4E, MTOR, RHOA

## PMC138687__F1
The TGFB signaling pathway, showing the activation cascade and points of inhibition (??) (Pathway Figure Optical Character Recognition, )
Genes: BAMBI, EGF, SMAD6, SMAD7

## PMC2577715__F4
NFKB signaling and MDR gene expression (Pathway Figure Optical Character Recognition, )
Genes: CD40, MYD88, RELB

## PMC1297571__F6
Simplified diagram of the proposed signalling events leading to Cyp7b gene transcription in synovial fibroblasts (Pathway Figure Optical Character Recognition, )
Genes: FADD, TNF, TRADD, TRAF2

## PMC10932966__F1
Two Sphks play different roles (Pathway Figure Optical Character Recognition, )
Genes: NLRP3, SPHK1, SPHK2, STAT3

## PMC2683584__F1
Control of Cell Number in the Sexually Dimorphic Brain and Spinal Cord (Pathway Figure Optical Character Recognition, )
Genes: AR, BAX, FADD

## PMC10478265__F1
The cGAS-STING pathway in radiotherapy for non-small cell lung cancer (Pathway Figure Optical Character Recognition, )
Genes: CGAS, IRF3, TNF

## PMC10505339__F2
NFKB signalling pathway (Pathway Figure Optical Character Recognition, )
Genes: LTB, RELB, RUNX2, TNF

## PMC1805736__F6
Pathways for synthesis of adrenal steroids (Pathway Figure Optical Character Recognition, )
Genes: CYP11A1, CYP11B1, CYP11B2, CYP17A1

## PMC10299014__F1
IL-17RA/RC signalling pathways (Figure adapted from Monin and Gaffen , and from Chung ) (Pathway Figure Optical Character Recognition, )
Genes: EBP, IL17RC, TRAF2, TRAF6

## PMC11232665__F2
Intervertebral disc degeneration (Pathway Figure Optical Character Recognition, )
Genes: ATF3, IRS1, MMP13, MMP3, MTOR, SIRT3

## PMC2566927__F2
Essence of retrograde signaling in model organisms (Pathway Figure Optical Character Recognition, )
Genes: AAMP, CDK2, MKS1

## PMC10538549__F3
cGAS-STING signaling pathway in intestinal homeostasis and diseases (Pathway Figure Optical Character Recognition, )
Genes: CGAS, IL1B

## PMC1817809__F1
AMPK integrates nutrient and hormonal signals to regulate food intake and energy balance through effects in the hypothalamus and peripheral tissues (Pathway Figure Optical Character Recognition, )
Genes: ACY1, AGRP, MTOR

## PMC1854955__F7
Schematic depiction of the molecular mechanism for the progression from HPS to chronic active disease or T-cell lymphoma in EBV-infected T cells (Pathway Figure Optical Character Recognition, )
Genes: FADD, TRADD, TRAF2, TRAF5

## PMC10708062__F8
Analysis of DEGs involved in carbon fixation under osmotic stress (Pathway Figure Optical Character Recognition, )
Genes: MDH2, RPE, RPIA

## PMC10473115__F2
Untangling the Role of TREM2 in Conjugation with Microglia in Neuronal Dysfunction: A Hypothesis on a Novel Pathway in the Pathophysiology of Alzheimer’s Disease (Pathway Figure Optical Character Recognition, )
Genes: DAP, PLCG1, SYK, TREM2

## PMC2684656__F1
Diagrammatic representation of the signalling pathways activated in the unfolded protein response following ER stress (Pathway Figure Optical Character Recognition, )
Genes: ATF6, EIF2A, TF, TRAF2

## PMC11257078__F4
Bile acid crosstalk with sulfur amino acid metabolism (Pathway Figure Optical Character Recognition, )
Genes: CDO1, CSAD, CYP7A1

## PMC10565042__F2
Involvement of ncRNAs in modulating the Wnt signaling pathway in prostate cancer (Pathway Figure Optical Character Recognition, )
Genes: APC, CTNNB1, RYK

## PMC2233667__F6
Computational and Experimental Analysis of Redundancy in the Central Metabolism of Geobacter sulfurreducens (Pathway Figure Optical Character Recognition, )
Genes: CS, PC, POR

## PMC2045534__F6
Schematic model of the role played by GADD34 and the mTOR pathway in the suppression of viral replication (Pathway Figure Optical Character Recognition, )
Genes: MTOR, TSC1, TSC2

## PMC11347096__F4
Sphingolipid metabolism (Pathway Figure Optical Character Recognition, )
Genes: CERK, DES, SMS

## PMC10935119__F9
Enzastaurin, midostaurin, and lestaurtinib (Pathway Figure Optical Character Recognition, )
Genes: FLT3, MTOR, PTEN

